# MP_ABNORMAL_PAROTID_GLAND_MORPHOLOGY

Organism: Mus musculus
Source: MSigDB 2026.2.Mm, Mammalian Phenotype Ontology

any structural anomaly of either of the largest of the major salivary glands situated below and in front of each ear

Members (9):
- Unk (unkempt family zinc finger)
- Crim1 (cysteine rich transmembrane BMP regulator 1)
- Gnptab (N-acetylglucosamine-1-phosphate transferase, alpha and beta subunits)
- Bhlha15 (basic helix-loop-helix family, member a15)
- Six1 (sine oculis-related homeobox 1)
- Coro1c (coronin, actin binding protein 1C)
- Ccr7 (C-C motif chemokine receptor 7)
- E2f1 (E2F transcription factor 1)
- Kcnn4 (potassium intermediate/small conductance calcium-activated channel, subfamily N, member 4)

Exact source: MP:0003452
